# Lymphoma_Tun08_63genes

Organism: Homo sapiens
Source: GeneSigDB
Tissue: Lymphoma
Study organism: Human
Platform: Agilent_HumanGenome
Source paper: PMID 18184868, Table11

Table 1. Genes at least two-fold different between PCNSL and non-CNS DLBCL at P < 0.05

Genes (39):
BMP7, C1QB, CA2, CAMKK2, CHI3L1, CNP, COL12A1, COL1A2, COL6A1, CRYAB, CX3CR1, CXCL13, DDR1, DECR2, DKK3, DNAJC12, FBN1, FBP1, FCGR3A, FEZ1, HBA2, IRF4, LAMA4, LOXL1, LPP,
LUM, LXN, MGST1, NNMT, NR2F2, P2RY8, RGS13, SERPINA3, SPP1, SQLE, TCL1A, TF, UGT2B17, VEGFC
